# Hexoses metabolism in proximal tubules

Organism: Rattus norvegicus
Source: Wikipathways, Enrichment Map gene sets

Genes (49):
- Acly (ATP citrate lyase)
- Akr1b1 (aldo-keto reductase family 1 member B1)
- Aldoa (aldolase, fructose-bisphosphate A)
- Aldob (aldolase, fructose-bisphosphate B)
- Aldoc (aldolase, fructose-bisphosphate C)
- Dld (dihydrolipoamide dehydrogenase)
- Eno1 (enolase 1)
- Eno2 (enolase 2)
- Eno3 (enolase 3)
- Fbp1 (fructose-bisphosphatase 1)
- G6pc1 (glucose-6-phosphatase catalytic subunit 1)
- Gapdh (glyceraldehyde-3-phosphate dehydrogenase)
- Got1 (glutamic-oxaloacetic transaminase 1)
- Got2 (glutamic-oxaloacetic transaminase 2)
- Gpi (glucose-6-phosphate isomerase)
- Hk1 (hexokinase 1)
- Khk (ketohexokinase)
- Ldha (lactate dehydrogenase A)
- Ldhb (lactate dehydrogenase B)
- Mdh1 (malate dehydrogenase 1)
- Mdh2 (malate dehydrogenase 2)
- Mpc1 (mitochondrial pyruvate carrier 1)
- Mpc2 (mitochondrial pyruvate carrier 2)
- Pc (pyruvate carboxylase)
- Pck1 (phosphoenolpyruvate carboxykinase 1)
- Pdha1 (pyruvate dehydrogenase E1 subunit alpha 1)
- Pdhb (pyruvate dehydrogenase E1 subunit beta)
- Pdhx (pyruvate dehydrogenase complex, component X)
- Pdk1 (pyruvate dehydrogenase kinase 1)
- Pdk2 (pyruvate dehydrogenase kinase 2)
- Pdk3 (pyruvate dehydrogenase kinase 3)
- Pdk4 (pyruvate dehydrogenase kinase 4)
- Pdp1 (pyruvate dehydrogenase phosphatase catalytic subunit 1)
- Pdp2 (pyruvate dehydrogenase phosphatase catalytic subunit 2)
- Pfkl (phosphofructokinase, liver type)
- Pfkp (phosphofructokinase, platelet)
- Pgam1 (phosphoglycerate mutase 1)
- Pgam2 (phosphoglycerate mutase 2)
- Pgk1 (phosphoglycerate kinase 1)
- Pklr (pyruvate kinase L/R)
- Psme3 (proteasome activator subunit 3)
- Slc2a2 (solute carrier family 2 member 2)
- Slc2a5 (solute carrier family 2 member 5)
- Slc5a1 (solute carrier family 5 member 1)
- Slc5a10 (solute carrier family 5 member 10)
- Slc5a2 (solute carrier family 5 member 2)
- Sord (sorbitol dehydrogenase)
- Tkfc (triokinase and FMN cyclase)
- Tpi1 (triosephosphate isomerase 1)

Identifier: WP3916
